# base-excision repair, AP site formation

Organism: Macaca mulatta
Source: Gene Ontology annotations
Aspect: biological process
Evidence codes: IBA biological aspect of ancestor; IEA electronic annotation

The formation of an AP site, a deoxyribose sugar with a missing base, by DNA glycosylase which recognizes an altered base in DNA and catalyzes its hydrolytic removal. This sugar phosphate is the substrate recognized by the AP endonuclease, which cuts the DNA phosphodiester backbone at the 5' side of the altered site to leave a gap which is subsequently repaired.

Genes annotated directly (3):
- NTHL1 (nth like DNA glycosylase 1): involved in, IBA; IEA
- OGG1 (8-oxoguanine DNA glycosylase): involved in, IBA
- TDG (thymine DNA glycosylase): involved in, IBA; IEA

Further genes annotated to more specific terms (1):
- UNG (uracil DNA glycosylase)

Identifier: GO:0006285
Parent terms: is a DNA metabolic process; part of base-excision repair
Child terms with annotated genes: base-excision repair, AP site formation via deaminated base removal (1)
